Compound: zuclopenthixol
Species: Homo sapiens
Database: DrugCentral

Targets (5):
- HTR6 (5-hydroxytryptamine receptor 6): pKi 6.77; gpcr
- ADRA1A (adrenoceptor alpha 1A): gpcr
- HTR2A (5-hydroxytryptamine receptor 2A): gpcr
- DRD2 (dopamine receptor D2): antagonist; mechanism of action; gpcr
- DRD1 (dopamine receptor D1): antagonist; mechanism of action; gpcr
